Gene list: PMC2955136__F4
Species: Homo sapiens
Database: Harmonizome dataset PFOCR Pathway Figure Associations 2023
Description: Highly expressed proteins in zygotes (Pathway Figure Optical Character Recognition, )
Study: PMC2955136
Link: https://pfocr.wikipathways.org/figures/PMC2955136__F4.html
Set type: pathway

Genes (41):
- ABAT (4-aminobutyrate aminotransferase)
- AGL (amylo-alpha-1,6-glucosidase and 4-alpha-glucanotransferase)
- ALB (albumin)
- APOE (apolipoprotein E)
- B2M (beta-2-microglobulin)
- C4B (complement C4B (Chido/Rodgers blood group))
- CS (citrate synthase)
- DBI (diazepam binding inhibitor, acyl-CoA binding protein)
- EPN2 (epsin 2)
- H2AC20 (H2A clustered histone 20)
- H2AC21 (H2A clustered histone 21)
- H2AC25 (H2A clustered histone 25)
- H2AX (H2A.X variant histone)
- H2AZ1 (H2A.Z variant histone 1)
- IDH3G (isocitrate dehydrogenase (NAD(+)) 3 non-catalytic subunit gamma)
- IFNG (interferon gamma)
- MDH1 (malate dehydrogenase 1)
- MDH2 (malate dehydrogenase 2)
- PSMB10 (proteasome 20S subunit beta 10)
- PSMB3 (proteasome 20S subunit beta 3)
- PSMB8 (proteasome 20S subunit beta 8)
- PSMB9 (proteasome 20S subunit beta 9)
- PSMC2 (proteasome 26S subunit, ATPase 2)
- PSMC3 (proteasome 26S subunit, ATPase 3)
- PSMC4 (proteasome 26S subunit, ATPase 4)
- PSMD1 (proteasome 26S subunit, non-ATPase 1)
- PSMD10 (proteasome 26S subunit, non-ATPase 10)
- PSMD11 (proteasome 26S subunit, non-ATPase 11)
- PSMD12 (proteasome 26S subunit, non-ATPase 12)
- PSMD13 (proteasome 26S subunit, non-ATPase 13)
- PSMD14 (proteasome 26S subunit, non-ATPase 14)
- PSMD6 (proteasome 26S subunit, non-ATPase 6)
- PSMD7 (proteasome 26S subunit, non-ATPase 7)
- PSMD9 (proteasome 26S subunit, non-ATPase 9)
- PSME3 (proteasome activator subunit 3)
- TOLLIP (toll interacting protein)
- TRIM17 (tripartite motif containing 17)
- UBE2B (ubiquitin conjugating enzyme E2 B)
- UBE2D2 (ubiquitin conjugating enzyme E2 D2)
- UBE2E1 (ubiquitin conjugating enzyme E2 E1)
- UBE2E3 (ubiquitin conjugating enzyme E2 E3)
